# gga-miR-194

Organism: Gallus gallus
Source: miRDB v6.0
Method: targets predicted by MirTarget, scored from 50 to 100; a score above 80 is most likely real

Predicted targets, score 80 to 90 (96):
AASS, ADGRB1, AGPAT4, AKAP1, ARL13B, ARL2BP, ARSK, ASIC1, ATG4A, BDH2, BICD2, CCDC127, CDPF1, CENPL, CIAO2A, CMC1, COG5, CTDSPL2, DAB2IP, DDA1, DDX24, DMD, DPY19L4, EPHA5, FAM174B,
FBXO22, FBXW7, FYB1, GATSL3, GCG, GET4, GPAT4, GPRC5B, GRB14, GRM1, GYG1, IL6, INPP5K, JCAD, KCNT2, KIAA1191, KLHL11, KMT2C, LAMB3, LGR5, LIMCH1, LNP1, LOC107055396, LOC422426, LOC427470,
MANEA, MAP2, MED6, METTL4, NEDD4, OTUD4, P4HA1, PAK2, PARD3, PDP1, PNRC2, PPFIBP1, PRKX, PROSER1, PSME4, PTPN12, RAB11FIP3, RARRES1, RPL7L1, SEPHS1, SETD5, SIM2, SKIDA1, SLC12A2, SLC35E3,
SMURF1, SOX5, SPIN1L, SS18, STXBP1, SUMO2, TSC22D2, TSSC4, TSTD2, TTYH1, UBE2V2, USP25, USP46, VPS13C, WRB, XKR6, XRCC5, ZBTB26, ZCCHC9, ZDHHC20, ZNF516

Predicted targets, score 90 to 100 (41):
IQCB1 FAR1 CTDSPL RSBN1L GABPB1 S1PR3 ZFAND4 ADAM17 ZFYVE9 STMN1 CD44 ZFHX3 LUC7L3 PACSIN2 EPC2 C1orf198 FGFR3 MIDEAS NPY5R SLC7A2 TNPO1 UBR3 SGCE CBLN3 EMP1
TTC7B PLCD1 CLDN20 DLG2 SNAP91 EXTL2 EYA2 C4ORF19 FOXA1 PAIP2B GRAMD4 TAF4 SLC35G2 SRPK1 TMED5 SATB1

Transcript models since retired from RefSeq, score 80 or more (121):
- XM_004939304
- XM_004940072
- XM_004942428
- XM_004942430
- XM_004944560
- XM_015276716
- XM_015277337
- XM_015277341
- XM_015277342
- XM_015277399
- XM_015278214
- XM_015279932
- XM_015281222
- XM_015281223
- XM_015281224
- XM_015281226
- XM_015281227
- XM_015281228
- XM_015281229
- XM_015281230
- XM_015281451
- XM_015281452
- XM_015281453
- XM_015281931
- XM_015281933
- XM_015283221
- XM_015283222
- XM_015283223
- XM_015283224
- XM_015283225
- XM_015283226
- XM_015283228
- XM_015284639
- XM_015284640
- XM_015284641
- XM_015284642
- XM_015284643
- XM_015284644
- XM_015284645
- XM_015284647
- XM_015284649
- XM_015284650
- XM_015284651
- XM_015284652
- XM_015284653
- XM_015284654
- XM_015284655
- XM_015284656
- XM_015284658
- XM_015284659
- XM_015284660
- XM_015284661
- XM_015284730
- XM_015285288
- XM_015285289
- XM_015285434
- XM_015285681
- XM_015286360
- XM_015286594
- XM_015286599
- XM_015286805
- XM_015286807
- XM_015288288
- XM_015288661
- XM_015288662
- XM_015288673
- XM_015289318
- XM_015289319
- XM_015289322
- XM_015289323
- XM_015289325
- XM_015289327
- XM_015289328
- XM_015289329
- XM_015289330
- XM_015289331
- XM_015289332
- XM_015289333
- XM_015289334
- XM_015289339
- XM_015289340
- XM_015289342
- XM_015289728
- XM_015290003
- XM_015290041
- XM_015290091
- XM_015290333
- XM_015290335
- XM_015290341
- XM_015290421
- XM_015291337
- XM_015291338
- XM_015291339
- XM_015291340
- XM_015291342
- XM_015291688
- XM_015291689
- XM_015291691
- XM_015292114
- XM_015292115
- XM_015292547
- XM_015293661
- XM_015293940
- XM_015294376
- XM_015294532
- XM_015294536
- XM_015294793
- XM_015294795
- XM_015294798
- XM_015295412
- XM_015295414
- XM_015295415
- XM_015298224
- XM_015299043
- XM_015299044
- XM_015300057
- XM_015300449
- XM_015301808
- XM_415120
- XM_418719
- XM_423809
